translation repressor complex
Bos taurus, Gene Ontology annotations

A protein complex which is capable of translation repressor activity.

Identifier: GO:1903502
Parent terms: is a protein-containing complex
Aspect: cellular component
Evidence codes: IEA electronic annotation

Genes annotated directly (1):
- CYFIP1 (cytoplasmic FMR1 interacting protein 1): part of, IEA
